Set: MP_DECREASED_SKELETAL_MUSCLE_TRIGLYCERIDE_LEVEL
Species: Mus musculus
Database: MSigDB 2026.2.Mm, Mammalian Phenotype Ontology
Description: less than the normal concentration of naturally occurring esters of three fatty acids and glycerol in skeletal muscle tissue
Exact source: MP:0031414

Members (8):
Cdkal1, Creb3, Ins2, Itprid2, Plin5, Ptpn11, Serpine1, Ucp3
